Heyndrickxia coagulans: curated Gene Ontology annotations
Source: UniProt-GOA
Evidence codes: EXP inferred from experiment; ISS sequence or structural similarity

NAD binding (molecular function, GO:0051287)
- gap (Glyceraldehyde-3-phosphate dehydrogenase): enables, ISS

beta-galactosidase activity (molecular function, GO:0004565)
- lacZ (Beta-galactosidase LacZ): enables, ISS

glyceraldehyde-3-phosphate dehydrogenase (NAD+) (phosphorylating) activity (molecular function, GO:0004365)
- gap: enables, ISS

site-specific DNA-methyltransferase (adenine-specific) activity (molecular function, GO:0009007)
- bcgIA (Type II restriction enzyme and methyltransferase RM.BcgI): enables, EXP PMID:8276869; enables, EXP PMID:8451198

type II site-specific deoxyribonuclease activity (molecular function, GO:0009036)
- bcgIB (Type II restriction enzyme BgcI specificity subunit S.BcgI): enables, EXP PMID:8451198
- bcgIA: enables, EXP PMID:8451198
